Set: CAL-120
Species: Homo sapiens
Database: Harmonizome dataset COSMIC Cell Line Gene CNV Profiles
Description: disease: adenocarcinoma, breast (Cell Line Ontology, CLO_0002179)
Set type: cell line
Association: gene-cell line associations by copy number variation of gene across cell lines
Measurement: copy number variation by microarray

High copy number (132):
ITGA2, UTP20, MYBPC1, SYCP3, SPIC, ARL1, GNPTAB, CHPT1, SNORD33, RRAS, DKKL1, FCGRT, PRMT1, KASH5, PIH1D1, SNORD32A, CPT1C, AP2A1, SNORD34, TSKS, ADM5, CD37, RCN3, SCAF1, ALDH16A1,
PTH2, RPL13A, MIR150, BCL2L12, TEAD2, SNORD35A, MIR5088, SLC17A7, PRRG2, IRF3, SNORD35B, RPS11, PRR12, NOSIP, FLT3LG, PTPRB, KCNMB4, PTPRR, SNX18, CNOT2, RAB3IP, BEST3, CPSF6, MIR1279, MIR3913-1,
CCT2, LRRC10, MIR3913-2, LYZ, YEATS4, ATP23, FRS2, DCTN2, LOC100506844, CPM, LOC100130075, MDM2, MIR26A2, CTDSP2, EEF1AKMT3, AVIL, MARCHF9, DTX3, METTL1, TSFM, PIP4K2C, CYP27B1, AGAP2, AGAP2-AS1, TSPAN31,
ARHGEF25, SLC26A10P, CDK4, B4GALNT1, EXT1, SAMD12, AP3M2, PLAT, IKBKB, SLC20A2, DKK4, POLB, SMIM19, VDAC3, SFRP1, CHRNB3, IDO1, IDO2, CHRNA6, TCIM, THAP1, MIR4469, RNF170, ZMAT4, KCNU1,
HOOK3, POTEA, HGSNAT, FNTA, ADAM2, KIF5A, RNF5P1, ADAM32, TACC1, LSM1, LOC100130964, LINC03042, STAR, OS9, BAG4, ADAM18, FGFR1, PLPP5, EIF4EBP1, ASH2L, NSD3, LETM2, ADRB3, ERLIN2, BRF2,
PLPBP, ADGRA2, ZNF703, LOC728024, RAB11FIP1, DDHD2, GOT1L1

Low copy number (29):
C16orf95, SOCS6, OR4M2, OR4N3P, OR4N4, NRK, LOC727924, REREP3, CHODL, TMPRSS15, IL1RAPL2, LINC03147, C21orf91-OT1, C21orf91, BTG3, CHEK2P2, LINC01549, CXADR, GOLGA8CP, HERC2P7, GOLGA6L6, GSTT4, NBEAP1, POTEB, NF1P2,
HERC2P3, LOC391322, GSTT1, GSTTP2
